Paroxysmal Dyspnea
Homo sapiens, Rat Genome Database disease ontology annotations

A disorder characterized by sudden attacks of respiratory distress in at rest patients with HEART FAILURE and PULMONARY EDEMA. It usually occurs at night after several hours of sleep in a reclining position. Patients awaken with a feeling of suffocation, coughing, a cold sweat, and TACHYCARDIA. When there is significant WHEEZING, it is called cardiac asthma.

Identifier: DOID:9004760
Synonyms: Cardiac Asthma; Paroxysmal Dyspneas; Paroxysmal Nocturnal Dyspnea
Parent terms: is a congestive heart failure; is a Dyspnea
Evidence codes: IMP mutant phenotype

Genes annotated directly (1):
- ADORA1 (adenosine A1 receptor): IMP PMID:21388992
